Organism: Homo sapiens
Source: Enrichr library Pfam InterPro Domains
Set type: genes whose proteins contain a domain or belong to a family
Resource: ftp://ftp.ebi.ac.uk/pub/databases/interpro/

Genes (18):
ADH1A, ADH1B, ADH1C, ADH4, ADH5, ADH6, CRYZ, CRYZL1, FASN, IPR013149, PTGR1, PTGR2, PTGR3, RTN4IP1, SORD, TP53I3, VAT1, VAT1L

Gene set: ADH Zn bd
